Elsevier Pathway Collection
Organism: Homo sapiens
Source: Enrichr
Each entry lists genes taking part in a curated pathway.

AR, NR5A1, WT1, FSHR, GNAS, SOX9, AMH, GATA4 (Testicular AMH Production)
VDR, SLC46A1, MTHFR, MTR, TYMS, DHFR (Vitamin D and Folate in Multiple Sclerosis)
CHRAC1, POLE3, BAZ1A, DNMT1, CHD1, SMARCA5 (CHRAC in Chromatin Remodeling)
HSPA5, CANX, CALR, SEC63, SIL1, HSP90B1 (Co-Translational ER Protein Import)
ALKBH3, MECP2, MGMT, MBD1, ALKBH2, MBD2, DNMT1 (Direct DNA Repair)
COL17A1, CD151, DST, ITGB4, ITGA6, ERBIN, PLEC (Hemidesmosome Assembly)
CCNB1, PLK1, ESPL1, PTTG1, AURKA, CDK1, CDC20, AURKB (Metaphase/Anaphase Phase Transition)
BPTF, SMARCA1, RBBP4, RBBP7, BAZ1A (NURF in Chromatin Remodeling)
RRM2, CCP110, CCNF, CUL1, NUSAP1, RBX1, SKP1 (SCF/CCNF Complex)
TBP, DR1, BRF1, TOP1, BDP1, MAF1 (tRNA Transcription and Processing)
SLC9A3, CA12, CA2, CA4, SLC4A4, AQP1 (Renal Tubular Acidosis Associated with Carbonic Anhydrase II Mutation and Osteopetrosis)
IL1B, CREB1, IL6, ADK, ADORA2A, GNAS, CCL2, ADORA1 (ADK Expression Downregulation after Acute Seizures)
NT5C1A, KCNJ6, ENTPD1, ADK, ADORA1, SLC29A2, SLC29A1, KCNJ3 (ADK Expression Upregulation)
LRP2, LRP1, APOE, CLU, A2M (Amyloid beta Clearance in Alzheimer Disease)
TGM2, BECN1, APP, ADAM10, SORL1, SNCA, BACE1 (Amyloid beta Formation in Alzheimer Disease)
AR, SRC, EGF, TGFB1I1, ERBB2, PTK2B, FN1, EGFR (Androgen Receptor Coregulator ARA55 (TGFB1I1) in Prostate Cancer)
AR, CCNA2, CREB1, CCND1, BGLAP, IBSP, B2M, VEGFA (Androgen Receptor/Beta-2-Microglobulin Signaling in Prostate Cancer)
AR, SP1, MET, ETS1, HIF1A (Androgen Receptor/c-Met Signaling in Prostate Cancer)
AR, IL6, HSP90AA1, MAPK3, BCL2, MAPK1, FKBP5, NR3C1 (Androgen Receptor/FKBP5 Signaling)
TBP, MECP2, SNHG14, SNORD116@, GTF2B, UBE3A (Angelman Syndrome: Mechanism of Repression of Paternal UBE3A Gene in Brain)
SLC7A5, TPH2, AANAT, DDC, ASMT (Aralkylamine-N-Acetyltransferase-Associated Sleep Dysregulation)
AIRE, PTPRN, PDX1, INS, MAFA, FOXP3 (Autoimmune Polyglandular Syndromes Progression (Hypothesis))
PFKFB2, GCKR, KCNJ11, SLC2A2, G6PC2, HSD11B1, GCK (beta-Cell Dysfunction by Steroids in Diabetes Mellitus (Hypothesis))
MAP1LC3A, FKBP1A, MAP1LC3B, RPS6KB2, RPS6KB1, ATP2A3, MTOR, OGDH (beta-Cell Function Inhibition by Rapamycin (Rodent Model))
COL1A2, COL1A1, PHOSPHO1, ENPP1, ALPL, SPP1 (Bone Mineralization Impairement in Osteoporosis)
ATP8A1, PDPK1, PLCG1, CYCS, ATP2B1, SOD2 (Brain Cell Necrosis in Vascular Dementia)
S100G, VDR, TRPV5, TRPV6, ESR1, ATP2B1, SLC8A1 (Ca2+ Absorption Decline in Intestine in Osteoporosis)
CALB1, VDR, TRPV5, TRPV6, ESR1, ATP2B1, SLC8A1 (Ca2+ Reabsorption Decline in Kidney)
PLN, RYR2, CACNA1C, GNAS, ADRB1, ATP2A2, SLC8A1 (Ca2+ Signaling in Dilated Cardiomyopathy)
XBP1, CA4, HSPA5, EIF2AK3, DDIT3, ATF6, ATF4, ERN1 (CA4 Induces Apoptosis of Choriocapillaris Endothelial Cells in RP)
RHOA, MIR155, MIR34A, SIRPA, MBP, CD47, PTPN6, MIR326 (CD47 Repression by miRNAs)
MTAP, STAT1, CDKN2A, CDKN2B, E2F1, ATM, CDKN2B-AS1 (CDKN2B-AS1 in Epigenetic Regulation of Glaucoma)
GRIN2B, TPH2, TH, GAD2, MAOA, GAD1, SLC6A4, PTGS2 (Estradiol Effects in Menstrual Migrane)
CR1, C4B, C1S, C3AR1, ITGAM, C2, C3 (Complement Activation in Alzheimer's Disease)
HOXA11, HOXA10, NOTCH1, WNT5A, ARID5B, RXFP2, INSL3 (Cryptorchidism Molecular Mechanism (Hypothesis))
RECQL4, BGLAP, EP300, XPA, DMP1, SPP1, DSPP, RUNX2 (Dentin Formation in Rothmund-Thomson Syndrome)
TH, LMX1B, ALDH1A2, CYP1B1, PAX6, PITX2, TFAP2A (Dysgenesis of the Anterior Segment of the Eye in Glaucoma)
MTRR, VDR, MTHFD1, MTHFR, MTR, TYMS, DHFR (Folate Cycle and Homocysteine Overproduction)
TG, TPO, FOXE1, THPO, TSHR (FOXE1 Targets in Thyroid Dysgenesis (Hypothesis))
TGFB1, CXCL8, EDNRA, IFRD1, MBL2, CFTR (Genes with Mutations Associated with Cystic Fibrosis)
